GO term: regulation of triglyceride metabolic process
Species: Rattus norvegicus
Database: Gene Ontology annotations
Description: Any process that modulates the frequency, rate or extent of the chemical reactions and pathways involving triglyceride, any triester of glycerol.
Identifier: GO:0090207
Parent terms: is a regulation of lipid metabolic process
Regulates: regulates triglyceride metabolic process
Child terms with annotated genes: regulation of triglyceride biosynthetic process (27); regulation of triglyceride catabolic process (19); positive regulation of triglyceride metabolic process (32); negative regulation of triglyceride metabolic process (22)
Aspect: biological process
Evidence codes: IDA direct assay; IEA electronic annotation; IMP mutant phenotype; ISO sequence orthology

Genes annotated directly (6):
- Pank2 (pantothenate kinase 2): acts upstream of, ISO
- Thrb (thyroid hormone receptor beta): involved in, IMP PMID:17878314
- Gnb3 (G protein subunit beta 3): involved in, IEA; ISO
- Mboat7 (membrane bound acylglycerophosphatidylinositol O-acyltransferase MBOAT7): involved in, IEA; ISO
- Apoe (apolipoprotein E): involved in, IDA PMID:9225228; IEA
- Cideb (cell death-inducing DFFA-like effector b): involved in, ISO

Genes annotated directly: acts upstream of or within, ISO (4):
Atg14, Lmf1, Serpina12, Tbl1xr1

Further genes annotated to more specific terms (50):
- Abhd5 (abhydrolase domain containing 5, lysophosphatidic acid acyltransferase)
- Acsl5 (acyl-CoA synthetase long-chain family member 5)
- Apoa4 (apolipoprotein A4)
- Apoa5 (apolipoprotein A5)
- Apobec1 (apolipoprotein B mRNA editing enzyme catalytic subunit 1)
- Apoc1 (apolipoprotein C1)
- Apoc2 (apolipoprotein C2)
- Apoc3 (apolipoprotein C3)
- Apoh (apolipoprotein H)
- C3 (complement C3)
- Ccnc (cyclin C)
- Cd36 (CD36 molecule)
- Cd36l1 (CD36 molecule like 1)
- Cdk8 (cyclin-dependent kinase 8)
- Cidec (cell death-inducing DFFA-like effector c)
- Cnep1r1 (CTD nuclear envelope phosphatase 1 regulatory subunit 1)
- Ctdnep1 (CTD nuclear envelope phosphatase 1)
- Daglb (diacylglycerol lipase, beta)
- Dgat1 (diacylglycerol O-acyltransferase 1)
- Dgat2 (diacylglycerol O-acyltransferase 2)
- Esr1 (estrogen receptor 1)
- Fgf21 (fibroblast growth factor 21)
- Gpam (glycerol-3-phosphate acyltransferase, mitochondrial)
- Gpld1 (glycosylphosphatidylinositol specific phospholipase D1)
- Kat5 (lysine acetyltransferase 5)
- Ldlr (low density lipoprotein receptor)
- LOC134486712 (platelet glycoprotein 4-like)
- Mfsd2a (MFSD2 lysolipid transporter A, lysophospholipid)
- Mir192 (microRNA 192)
- Mir30c1 (microRNA 30c-1)
- Mir30c2 (microRNA 30c-2)
- Nr1h2 (nuclear receptor subfamily 1, group H, member 2)
- Nr1h3 (nuclear receptor subfamily 1, group H, member 3)
- Nr1h4 (nuclear receptor subfamily 1, group H, member 4)
- Pak4 (p21 (RAC1) activated kinase 4)
- Pik3cg (phosphatidylinositol-4,5-bisphosphate 3-kinase, catalytic subunit gamma)
- Plin1 (perilipin 1)
- Plin5 (perilipin 5)
- Pnpla2 (patatin like domain 2, triacylglycerol lipase)
- Prkaca (protein kinase cAMP-activated catalytic subunit alpha)
- Rgn (regucalcin)
- Scarb1 (scavenger receptor class B, member 1)
- Sik1 (salt-inducible kinase 1)
- Sirt1 (sirtuin 1)
- Slc27a1 (solute carrier family 27 member 1)
- Sorl1 (sortilin related receptor 1)
- Srebf1 (sterol regulatory element binding transcription factor 1)
- Tcf7l2 (transcription factor 7 like 2)
- Thrsp (thyroid hormone responsive)
- Tmx1 (thioredoxin-related transmembrane protein 1)
